MECP2 (methyl-CpG binding protein 2)
Homo sapiens, ChEA3 tissue library, innate immunity

Content: genes co-expressed with the factor in samples of this tissue

Co-expressed genes (300):
DOT1L, PPP2R2D, CCDC174, FOSL1, GMEB2, MNMIP1, NFKBIB, FZR1, URGCP, SIK3, CHMP4B, CCDC9, JARID2, REXO1, TJAP1, MED15, PHF1, MMP19, RYBP, TGIF1, RP11-465B22.3, DVL1, PARP6, OTUD5, RABGEF1,
MOB2, IER3, SCNN1D, UBALD2, PHLDA2, TRIP10, MAP2K3, HLX, ELMO3, CDK16, ZFHX2, ANKLE2, MAFK, SLCO4A1, FBRS, RBM22, TMEM63B, RP11-456P18.2, SCAF4, PIM3, DLGAP4, TMEM88, ABCD1, DHX34, FKRP,
EMD, BTBD19, HES4, ZFYVE28, SAMD4B, CCL3, SUPT6H, NPIPB5, GTF2IRD1, CHST7, PRR14, MIDN, AKAP8L, MRGBP, PPP4R1L, STX4, LRRFIP2, KDM6B, RELA, STX5, RASL11A, CNOT3, ATXN7L2, ACTN2, NFKB2,
PHLDB1, TICAM1, EHD1, DYRK3, SMTN, VPS37B, TRMT44, ZC3H3, SPATA2, CDK11A, ZNRF1, SAV1, RP11-486B10.4, ADORA2A, SCN1B, LIN37, BICRA, SPHK1, PLK3, ADM, ELL, ZBTB7A, MAMLD1, ICAM4, AGAP6,
PBX4, INSIG1, NEURL3, CBARP, FAM193A, PMS2CL, TNIP2, CDKN2B, UBALD1, CRTC1, KMO, CLASRP, AXIN1, FIZ1, ICAM1, GPAT4, MB21D2, LPCAT1, BANP, CFAP99, SMIM3, MARK3, CCNK, MLLT6, SNN,
BMP1, SLCO3A1, GADD45B, TP53BP2, ATF3, TBKBP1, SMS, HES1, WI2-1896O14.1, LENG1, AMPD3, NCS1, SLC25A34, KMT2B, CYP2D7, LY6K, AC010980.2, CCL3L3, HPN, MBD1, DNAJB5, GSK3A, WHRN, SLC6A8, PLEKHM2,
ZNF598, TAF1C, TBC1D22B, FAM193B, ARID5A, MAFG, SMG9, CDKN2A, SCAF1, C1QTNF12, ARHGEF2, STK17A, SBSN, MSANTD3, CRTC2, BRD1, AC110615.1, PPRC1, RP4-583P15.15, CC2D1B, POMZP3, USE1, XIRP1, UBTD2, LCP2,
SDC4, RTN4RL2, PRKAG2, SAP30BP, ADGRB1, HGS, ZNF653, SNRNP70, EPOP, FTCD, TNFRSF1B, UBE2S, BRD4, TIMP1, IER5, DNASE1L2, GRB10, SF3A2, EIF1B, SLC22A1, KIRREL2, SHF, RP11-443P15.2, SERPINB2, CSF2,
RHCG, ARMC5, LSMEM1, SPSB1, BRPF3, OGFR, TNIP1, RP1-47A17.1, TRAF1, ADIRF, R3HDM4, KCND1, ZSCAN5A, DLL1, ZNF579, ZNF408, AP5Z1, INAFM1, SPINK1, RPSAP50, ELL2, DVL3, NFKBIA, C11orf91, WIZ,
CAPSL, HIVEP3, METRNL, RELB, IRAK2, CXCL2, BCL3, HIVEP2, TPRA1, RP11-397E7.4, COXFA4L3, IL1R1, KRTCAP3, BCL2L1, BTBD7, MROH1, PLAGL2, BCORL1, MLLT1, LIF, ZNF580, GGN, GATAD2A, SPACA6, CEBPB,
TSNARE1, MICALL1, NXF3, CABLES2, SOCS3, SPATA2L, BMP8A, ZC3H12A, CDK9, LUC7L, CHERP, CDC42EP3, PNPLA7, STK40, USP12, ZSCAN5DP, TNF, FOSL2, ABC13-47656900H15.1, CRAMP1, DUSP8, CLK3, BAG3, FNIP2, ARL8B,
BMP6, KCMF1, TAF1D, RIPK1, FOXO3, LY6G5B, WTAP, RP11-274B21.3, CCL4, CTDP1, ZNF646, AMMECR1L, PAX8, USP36, DPH1, MGAM, C1orf159, CTD-3088G3.8, ABC13-47488600E17.1, ZNF787, NPIPB15, FAM107B, CACTIN, MMP24OS, CTSF
